# convergent extension (GO:0060026)

Organism: Danio rerio
Source: FishEnrichr library GO Biological Process GeneRIF
Set type: genes linked to the term through PubMed papers that mention both

Genes (11):
greb1, wnt9a, wnt5b, wls, fzd7a, gpc4, ror2, frzb, wnt11, ppp1r12a, sfrp2
